# vascular dementia

Organism: Rattus norvegicus
Source: Alliance of Genome Resources disease annotations
Evidence codes: IDA direct assay; IEA electronic annotation; IEP expression pattern; IMP mutant phenotype

A dementia that involves impairments in cognitive function caused by problems in blood vessels that feed the brain.

Associated genes (36):
- Atp5f1a (ATP synthase F1 subunit alpha): marker via orthology, IEA based on ATP5F1A (Hsa)
- Avp (arginine vasopressin): marker, IEP PMID:18925713
- Bdnf (brain-derived neurotrophic factor): marker, IEP PMID:24622829; IEP PMID:32227765
- Cdk5 (cyclin-dependent kinase 5): marker, IEP PMID:27118553
- Creb1 (cAMP responsive element binding protein 1): implicated, IDA PMID:27923588
- Eif4e (eukaryotic translation initiation factor 4E): marker, IEP PMID:23053837
- Epo (erythropoietin): marker, IEP PMID:17037738
- Fgfr1 (Fibroblast growth factor receptor 1): marker, IEP PMID:22500404
- Flt1 (Fms related receptor tyrosine kinase 1): marker, IEP PMID:22500404
- Gclm (glutamate cysteine ligase, modifier subunit): implicated via orthology, IEA based on GCLM (Hsa)
- Gpx1 (glutathione peroxidase 1): marker, IEP PMID:24968700
- Grin1 (glutamate ionotropic receptor NMDA type subunit 1): marker via orthology, IEA based on GRIN1 (Hsa)
- Grin2a (glutamate ionotropic receptor NMDA type subunit 2A): marker via orthology, IEA based on GRIN2A (Hsa)
- Grin2b (glutamate ionotropic receptor NMDA type subunit 2B): marker via orthology, IEA based on GRIN2B (Hsa)
- Gsk3b (glycogen synthase kinase 3 beta): implicated, IDA PMID:27118553
- Hspa1a (heat shock protein family A (Hsp70) member 1A): implicated via orthology, IEA based on HSPA1A (Hsa)
- Igf1 (insulin-like growth factor 1): marker, IEP PMID:22342912 | marker via orthology, IEA based on IGF1 (Hsa)
- Igf1r (insulin-like growth factor 1 receptor): implicated via orthology, IEA based on IGF1R (Hsa)
- Il1b (interleukin 1 beta): marker via orthology, IEA based on IL1B (Hsa)
- Mapk1 (mitogen activated protein kinase 1): marker, IEP PMID:24070657
- Mapt (microtubule-associated protein tau): implicated, IDA PMID:27118553
- Mir143 (microRNA 143): marker via orthology, IEA based on MIR143 (Hsa) | implicated, IDA PMID:36459592
- Mmp2 (matrix metallopeptidase 2): marker, IEP PMID:16385583
- Mtor (mechanistic target of rapamycin kinase): marker, IEP PMID:23053837
- Nefl (neurofilament light chain): marker via orthology, IEA based on NEFL (Hsa)
- Nox1 (NADPH oxidase 1): implicated, IMP PMID:24294978
- Ntrk2 (neurotrophic receptor tyrosine kinase 2): marker, IEP PMID:32227765
- Pon2 (paraoxonase 2): implicated via orthology, IEA based on PON2 (Hsa)
- Rpgrip1l (Rpgrip1-like): implicated via orthology, IEA based on RPGRIP1L (Hsa)
- Rps6 (ribosomal protein S6): marker, IEP PMID:25767501
- Snca (synuclein alpha): marker via orthology, IEA based on SNCA (Hsa)
- Sncg (synuclein, gamma): marker via orthology, IEA based on SNCG (Hsa)
- Srebf2 (sterol regulatory element binding transcription factor 2): implicated via orthology, IEA based on SREBF2 (Hsa)
- Sst (somatostatin): marker, IEP PMID:18925713
- Tnf (tumor necrosis factor): implicated via orthology, IEA based on TNF (Hsa)
- Tp53 (tumor protein p53): marker, IEP PMID:18083315

Further genes annotated to more specific terms (2):
- Htra1 (HtrA serine peptidase 1)
- Notch3 (notch receptor 3)

Identifier: DOID:8725
Synonyms: acute onset vascular dementia; Arteriosclerotic Dementia; arteriosclerotic dementias; Binswanger's Disease; Binswanger's Encephalopathy; Binswanger Disease
Parent terms: is a dementia; is a intracranial arteriosclerosis; is a cerebrovascular disease; is a Leukoencephalopathies
Child terms with annotated genes: CADASIL (2)
